Factor: RERE (arginine-glutamic acid dipeptide repeats) (part 2 of 2)
Species: Homo sapiens
Database: GTRD 20.06
Method: at least one ChIP-seq meta-cluster of the factor in the promoter, -1000 to +100 bp from the transcription start site

Bound genes, continued:
ELF2, ALDH16A1, ABCD4, RPUSD2, MTG1, TMED2, ZSCAN32, ATP5PB, NAP1L1, NKIRAS1, TLE1-DT, RHOT2, TENT5A, FAM13A, MAN1A1, YPEL3, SETD5, CCDC144CP, PLK3, MIGA2, A2M, NDUFC2, CACYBP, SHBG, ADRM1,
LEPROT, DDC, MACROH2A2, PTK2B, TRAM2, SHLD2, PIK3IP1, SLC39A13, ZMYND12, SLC44A1, GSTM3, ENSG00000272086, CSKMT, ATG3, ARPC5L, ENSG00000254635, LOC124900399, KLHDC2, ENSG00000263293, LINC02569, HAMP, SMAD7, IBA57, REX1BD, AC010271.2,
TGIF1, SSU72, BATF2, BORCS5, UTP3, RNF103-CHMP3, OGDH, PLAA, NANS, MCAT, FGD6, PRPSAP2, GABPB1, Z93241.1, AL161938.1, ENSG00000259943, LMAN2, CAND1, RAI14, KMT2C, KDM7A-DT, RNVU1-26, EPHB4, MTUS1-DT, SLC22A23,
PPP4R3A, OSGEPL1, DRC7, ENSG00000229167, DHX8, APOA2, ENSG00000272502, NAGLU, SLC25A45, SORT1, ZC3H11A, UNC93B1, ZBED6, CARHSP1, FDFT1, PLEKHF2, WDR36, AC074327.1, AC005828.4, PALB2, FAU, USP34, CCDC174, SCAI, DIAPH1,
KLHDC8A, CXCL17, ENSG00000280440, UPF3A, PHF19, MICU1, ZC3H13, CEP112, FIRRM, DUS3L, ACER2, GNPDA2, APLP2, ENSG00000176654, MTA3, ENSG00000273217, MIR3189, MRPS28, TBC1D8, ZC3H15, RNASET2, SLC36A4, SMIM30, ARHGAP22, RNA5SP60,
EAF2, TP53BP2, PPP1R16A, RPS9, CCDC90B, SLC13A5, ALKBH2, APPL1, TMEM51, MBOAT7, SH3D19, SLC17A2, SLC37A4, RFESD, RANBP9, CAMK2B, HMOX2, MIR5197, R3HDM2-DT, ZRANB2, TACC1, NSG2, LOC105372480, ASH1L, TPP1,
GCNT2, AC005920.1, CDS2, ENSG00000278400, ACP1, USP2-AS1, ZSCAN31, ENSG00000253582, TIMM44, WWC2, MRPS10, ATF7IP2, CTNNB1, CCDC92, MRPL36, ENSG00000274760, NSMCE2, ABCC4, TGFBR2, PART1, ZMYND8, MIR300, TMEM245, NBR2, DEF8,
LINC01128, TIGD2, FIS1, OSER1-DT, RPH3A, PSMD1, PEX13, ENSG00000231170, CGNL1, TNFRSF21, ENSG00000256861, PEBP1, ENSG00000227036, POLR2C, USP40, DTD1, RESF1, MAF, UBQLN4, AC020931.1, TEFM, U2AF2, TRIM14, ENSG00000237557, POGK,
SLC38A1, AFF1, KEAP1, TTC9C, SERBP1, SIRT5, TYSND1, AC134349.1, TENT4B, APOBEC3D, TAF1, SMPDL3A, ENSG00000275634, AL023806.1, ETHE1, TAF2, NAMPT-AS1, RAD9B, ZSWIM3, AP3S2, SLAIN2, STARD10, IRF2BP2, TFB1M, NEAT1,
THAP5, MMP11, RIOX1, ENSG00000268364, UBAC2-AS1, POLR1HASP, NUDCD1, TSEN54, PDLIM7, CLDN6, PDPR2P, ZNF692, C8A, ACTB, ALMS1, EBLN3P, MSH5, PLEKHB1, SAT2, ITGA7, BYSL, TTC14-DT, PIM1, FUOM, DDB2,
PYROXD1, CSTF1, SELENOP, USP48, PCMTD2, AC092143.2, ITPRID2, PON2, LYRM1, SLC24A1, ENSG00000223635, GOSR2, ERMAP, SDHAF3, AL139120.1, GCLM, LBX2-AS1, ENSG00000279407, SGK1, AC126763.1, C15orf40, MIR5707, SLC35A5, NKAIN1, HAL,
ATXN2-AS, FAM133B, EPB41L4B, YIPF1, AC010997.3, SDF4, PPIL6, CLIC1, ZNRF1, HNRNPUL1, ZBTB44, LOC105372710, MGME1, TRIM67, AC015795.1, AP001267.1, KPNA5, FBXL8, TRIM29, ENSG00000249540, USP4, AL360012.1, SNHG5, AADACP1, SNHG32,
ENSG00000226435, ENSG00000228624, ACACA, MIR7-3HG, PUM1, UCHL5, PKD1P6, APEH, EAPP, TP53INP1, CLCN7, TMED7-TICAM2, AC119427.1, RNVU1-14, POLDIP2, SMG6, YME1L1, DENND3, TEAD3, LCMT2, SLC22A10, ZNF710, ENSG00000279488, BCL9L, GNAI2,
SNORD12C, NIBAN1, ERV3-1, TRCR1, TFR2, ENSG00000254860, SLC1A5, BNIP1, SARDH, ADGRL1, DLX4, RNU11, ADD3, SLC25A33, MCCC2, LOC124902453, LOC105377329, ENSG00000276470, MGA, BNIP2, SNRPB, AL020996.1, GRIA2, H1-10, COG3,
ACTMAP, CCDC57, EEF2, SLC38A11, HNF1A-AS1, LINC01276, EFHC1, METTL9, TUFM, MIEN1, VNN3P, GOLIM4, ENSG00000227589, FCHO2, OST4, ENSG00000272192, ENSG00000253257, BDH1, HUS1, CFAP69, PCNX4, AL139230.1, MSL1, NME6, IFRD1,
ENSG00000267001, YIF1A, YAF2, ABCA11P, TMEM267, ZNF248, TRIB3, SPRED2, NFAT5, SERPINE1, ARL2BP, ENSG00000265008, KHDC4, PRKCZ-DT, PCLAF, SLC6A12, AQP3, USP14, FGFR4, TBCCD1, DDX11L10, FTCDNL1, UBA2, UBL5, LINC01465,
UBE2V1, NPPA-AS1, USP30, BRD2, APBB2, VAX2, NCBP3, RBM24, AC019197.1, PLXDC1, STOML1, PISD, MIR4519, ENSG00000255432, NIFK, ENSG00000235494, ENSG00000276141, RUMY2, TFF1, TRNP1, B4GALT2, CBX3P2, TADA3, JMJD4, SNRNP27,
ENSG00000200084, ZCCHC4, PLA2G6, FRY, EIF3F, KHK, KCNE3, DGKE, AC027601.3, CCDC88C, KRT8, NRBP1, DNM1, LCDR, AC005921.2, BTBD16, THUMPD1, TMCC3, TANK, FOSL2, MRPL39, RAB37, MIR3131, AC008914.1, GARRE1,
LPIN1, ENSG00000274605, DPH7, PLIN2, APOBEC3C, TMEM212, ST6GAL1, SNHG20, COIL, AGPAT3, INKA2, APOL2, PDPR, ANO7, MDH1, LLGL2, DCUN1D5, NT5C3A, TM4SF1, ENSG00000258325, ZNF268, KIFC3, CDK4, ENSG00000224579, GHRL,
SLC9A3-OT1, ITGA1, SH2B1, FAM8A1, CORO1C, B4GALT5, ENSG00000280717, FBXO15, LINC01124, PSMC5, BLOC1S5-TXNDC5, PRMT5-DT, PAFAH1B2, MGAT4A, SNAPC5, PDK4, AGBL5, AP001267.2, TRIM69, VAC14, USP39, ATP1A1-AS1, NPTN, ZMIZ2, JUND,
CLCN6, N4BP1, DEF6, PPP1R3C, ENSG00000259595, EIF2B3, ENSG00000274430, ENSG00000181222, LUC7L, FAM227B, PDE6D, LYZ, SDCBP2-AS1, STX16, KCNQ1OT1, LHFPL5, RNVU1-19, ENSG00000258655, RBM33, AGBL3, SNRPD1, AC078962.3, CELSR1, THAP7, CPVL,
RNU6-7, ACSS3, DTX3L, PTRH2, DRG2, NAPEPLD, GANAB, DNAJB1, MCM3AP, SLC16A3, TUBA3FP, THRAP3, ACVR2A, SLX4IP, PGF, DUSP6, FN1, BDH2, FUBP3, TCIM, RASIP1, ENSG00000259699, RNU6-237P, MAPKBP1, SRP72P2,
AEBP2, MLXIPL, POLD1, SDHAP3, PSMA3-AS1, RPGRIP1L, GTPBP8, SORL1-AS1, SPR, MRPL1, PLEKHA3, COPS5, GLT8D1, LRR1, ALG10, CFAP20, THOC1, C8G, SLC39A11, SEH1L, TSNAXIP1, PLPP6, ANKRD46, TTC27, SNORC,
CDCA5, COPS7A, GLYCTK, ENSG00000176124, GOLGA3, FRMD8, LYAR, RANBP3, ZNF565, STAG1, NSUN6, PCCA, C22orf46P, CPSF4, AL592494.2, STMP1, CCT4, RPL3, PTDSS2, JAG1, PDYN-AS1, ACSM1, ENSG00000249240, CSTPP1, ZCWPW2,
MRPL40, PPRC1, RUSF1, ENSG00000258101, TPD52L2, BMERB1, ENSG00000224647, SMAD6, AC135050.5, THAP6, ACAA1, AC007114.2, ARFGEF2, WDR20, GTF2A1, MAPT, ACSL6, AOC4P, AL513165.1, RAB4A, TRAPPC14, RIC8B, ENSG00000258082, ARHGAP26, TGFA,
ENSG00000250299, ADPRS, EBF4, CDCA4, SNORA14B, GABARAPL1, KAT8, LOC284788, TRAF6, ENSG00000188365, PGD, ENSG00000225650, GUCD1, IKZF4, BHLHE40, SSU72-AS1, CLDN7, EIF4A1, PEDS1-UBE2V1, ALCAM, LINC00485, AC084781.2, IRS1, SLC26A6, TRAF3IP2-AS1,
ENGASE, PTGES2-DT, SQSTM1, LOC127814295, RN7SK, ADSL, LOC100130612, ENSG00000283321, CES1, AC004839.2, GMDS, AC051619.8, LRRC41, CARF, NFS1, AIMP2, LINC01623, SYNJ2, ARAP1-AS2, CCDC88A, TSLIG3C, ENSG00000164053, PLEKHG2, SFT2D3, LINC02243,
C3, ENSG00000244255, WSB2, MARF1, SMAD3-AS1, ENSG00000260608, NEK11, ENSG00000233780, UGT2B10, KCNAB2, SLC13A3, SRCAP-AS1, MFF, IARS2, GNB1, LSAMP, METAP1, GLG1, CNBP, ATP5MG, AL356488.2, AC083900.1, ZNF672, ISY1, PHLPP2,
TMEM45B, NLE1, AGO1, LOC105371083, BAX, MHENCR, SAPCD2, MIR145, KRT7, RAB5IF, PRKAA1, POLR2L, LAD1, P3H4, GZF1, ARHGAP40, DST, LIG3, GTF2IP4, GINS1, SNX1, MIXL1, ELMOD3, RNF185, CEP43,
DNAJC2, SLC5A6, SPATA1, MIR3142HG, AXIN2, ELP5, TRIP12, CTDSP2, NHLRC1, ATXN3, UBE2B, RAB8A, SLC28A2-AS1, NOCT, INTS10, CASP3, LARP7, KRT19, APEX1, SNX9, MSH6, ENSG00000260375, NDFIP2, ENSG00000239445, SVIL-AS1,
TOMM34, VPS4B, ID2, MYO10, AL449266.1, IGDCC3, ZNF839, AHSG, ZNF165, DEAF1, C19orf53, FADS1, ENSG00000256164, KCNG3, HES6, ADAM9, CAP2, PC, ZNF217, PGAP2, LINC01843, PCBD2, ITGA2, ZFP36, SLC60A2-DT,
LOC101928450, ZNRF3-AS1, PLA2G4E-AS1, HEMK2, ZNF277, ENSG00000271888, TADA1, NOL7, SLCO4A1, TCERG1, CARD10, ASB6, DGKD, C5orf22, SERPINB6, SIRT7, SPTBN1, PDGFB, ATP1A1, ABCF3, GSTK1, SLC22A31, MIR6821, NCKIPSD, MAP2K1,
NFATC3, TKFC, AMZ2, ZNF69, RPL8, GTF3A, CYP51A1, CNPPD1, MED23, ENSG00000273171, AC013726.1, ZNF652, ENSG00000242198, TRMT10C, SHB, PTPRH, TSPAN17, GNG4, ENSG00000260018, ENSG00000257052, MTARC2, KLHL22, MPST, AC254633.1, SMPD4BP,
RN7SL1, ENSG00000245750, RRAS, GPI, MARS1, S100P, TIPIN, CARMIL2, AP002761.2, PRLHR, SRRM3, BCL2L11, TMEM82, ZNF830, SGO2, AC004233.2, SLC33A1, RABL2B, ENSG00000226314, GSR, RPL36A-HNRNPH2, GPN2, ENSG00000233203, ARB2A, ORAI1,
ACOT8, LONP1, MLLT3, UBALD1, PUS1, ATG10, GIPC2, DECR2, ENSG00000279859, COQ5, GTF2A1-AS1, RPS5, LINC02363, PELATON, NEK8, CRKL, SEPHS2, H2BC15, NUP54, ENSG00000249898, MGST2, MIR3181, PTDSS1, ENSG00000277524, RPP40,
RWDD1, FASTKD4, KANSL1L, IMPA2, FAT1, SETD6, TRIM47, RAB11FIP3, PDXDC2P, ENSG00000158169, NEDD4, H2AC7, FOXP1, PELO-AS1, DTNB, ZFYVE27, ZNF813, KDM2B, PGRMC2, TTC39C, LARP1B, SMCR8, TOE1, SIKE1, UROS,
ANAPC5, SERPINB9, P4HA1, REL-DT, UBAC2, METTL3, L3MBTL1, SLC25A36, ZNF639, ISY1-RAB43, NUDT18, F5, THAP9, SLC27A3, AC087752.3, FAM86B3P, GTF3C5, AURKA, AVL9, AVPI1, RGN, ERAP1, ZNF608, RPL22L1, CFAP68,
RNU2-17P, IGFBP1, MCRIP1, PPP4R2, TPM1, ENSG00000283352, RN7SKP175, ENSG00000230124, SLC35F5, BAG4, FAM229B, RPL29, MIR9-3HG, ENSG00000236751, HYAL3, ADAT2, KCTD20, JUN, PAFAH2, CHST15, VSNL1, SATB2, CHN2, MTNAP1, ZFAND2A,
ENSG00000253852, ENSG00000283563, CENPO, CHID1, H2BC5, PSPH, BCL3, CGN, HES1, TEX15, ICAM1, ENSG00000124593, MIDN, AC084018.2, TMEM209, MAGIX, PAH, SLC49A4, SRXN1, ARHGEF37, SMIM15, SMAD3, RNASEH1, KATNA1, INTS1,
ASNS, JUNB, FTH1, STAT1, AL139099.4, CUL7, PDE11A, TM2D2, GGH, CSPP1, CIRBP, GABRE, ENSG00000267530, CUEDC2, FGFR2, LOC100422188, ENSG00000146147, AMACR, MPHOSPH10, NABP2, LINC02356, SPAG1, CTDP1, ANKRD13A, FOXRED2,
ENSG00000283196, MLH1, ENSG00000226580, EEIG1, GALK2, CAPN5, PLPBP, ENSG00000270673, IDH1-AS1, MRFAP1L1, TBC1D19, METTL18, PCNX1, HISLA, MCM7, RNF19B, ZNF282, GTF2E2, ZNF517, ENSG00000279742, ANP32E, SERGEF, SCD, TNFAIP8, CYP4F3,
CCDC69, UNC80, COPS7B, ZMAT3, MRPL15, C6orf89, MND1, NOS3, SRF, AC126755.3, SERPINF1, MINDY2-DT, LOC105369728, UBE2K, FMC1, AL136141.1, RABIF, NDUFB9, MIR4512, PLPP1, ENSG00000279212, LAMP1, PRKAB1, ERCC1, AC023906.3,
PKHD1L1, ENSG00000268790, TAF3, ZFHX3, AIRIM, AAR2, ABCC2, NACA4P, GAN, TMED7, INTS14, DUT-AS1, HASPIN, RNF138, TECPR2, ATF4, PAQR4, NBPF11, ENSG00000267174, VTRNA1-2, CELF1, HPN, WDR25, AL358613.2, DUSP9,
MAPK8, ACSL3, NFYA, HIBCH, AP1AR, CCDC117, IRAG1-AS1, SMIM20, SIGIRR, ENSG00000270504, NOC2L, PPP1R12A, ZNF740, RRN3, SNX5, ELL, ADAM22, CYP4V2, GINS2, PTPMT1, TOP3B, GPN1, CENPT, RALA, MAK16,
NUBP1, PARP12, H3-3B, FGFR3, SCARNA16, COL9A3, RN7SL832P, CTSD, ZNF775-AS1, FAM86B1, ZNF146, PLS1, SPRYD4, SACK1D, CORO2A, CCT8, MTHFD1L, PTCD1, RBX1, MIR7973-2, YTHDF3, CLUH, MLLT1, PDE8A, MIR4795,
STAG1-DT, MARK4, AC016738.1, TASOR2, CCDC77, TOMM20, OXR1, VPS36, SEPSECS, GARNL3, ENSG00000260430, KPTN, PCGF3-AS1, TIMM22, MYSM1, TRADD, MRPS18B, SMLR1, NCBP2AS2, AP2B1, HEMK1, EXOSC5, POLA1, ZDHHC16, FKBP10,
TNKS2-DT, NUP107, TAX1BP1-AS1, DGUOK, PHLDB1, CCT6B, CHD2, DNAI4, ASH2L, PPFIBP2, CLGN, EIF4B, ZRANB2-DT, POLR3B, S100PBP, ARRDC3-AS1, RAB1A, EIF4A2, RNU5A-1, MNAT1, CUL3, NDUFAF5, AP3B2, GLUD1, PRKCE,
LAMTOR4, USB1, EMX1, STARD9, THEM4, AC063962.1, GATA4, ARHGEF17-AS1, KIAA0825, ADNP, GLUD1P2, RNF6, ATG16L1, ENSG00000256594, ENSG00000215110, CANX, CPEB4, ANGPTL8, ARNT, RAB5B, LEFTY1, ENSG00000228782, LINC02535, SLC47A1, SLC45A4,
AARS2, MIR6771, MICA, ENSG00000247324, MCC, RBM4B, LOC124904695, ENSG00000280040, ZNF232-AS1, SARM1, ATP5ME, PAQR8, PPHLN1, LOC102724220, RPS15A, STRBP, XPO6, TSPAN4, ASCC1, DHTKD1, EIF4E, SNAP29, HNRNPH1, PPP2R5C, STX16-NPEPL1,
ZNF514, BEND6, RDH10-AS1, RBM17, ATRN, NAB2, NDUFC2-KCTD14, TTC3, FBXO38, ZFAND3, PDHX, TMEM175, ENSG00000245958, UMPS, FSAF1, GADD45A, ZNFX1, CPLX2, CCDC68, NUDCD3, CCT5, EHD1, SLC7A6, TSEN34, SGCE,
EIF2AK2, REPIN1, WFIKKN1, USP54, PPP6R1, TMEM14C, IER3, CSAD, AL355303.1, RCC1, TRAK2, MTHFS, LIMS1, HIRA, RNF25, ENSG00000264300, TACR1-AS1, HNRNPUL2-BSCL2, SMIM12, AQR, LRRFIP1, ENSG00000282827, MIR4437, BPNT1, HSD17B7,
CYLD, PLXNB1, ENSG00000229143, RCC1L, MRPS18C, POLR2D, LINC02418, RUSC2, ZC3H12A, AC008592.2, CNNM4, ENSG00000254554, ALG3, AC114401.1, KDM3B, RIPK1, ENSG00000280129, AL137802.2, RPL37A-DT, HELZ, RESP18, ZBTB38, MIR22HG, CALM3, LETM1,
ATF7, ENSG00000255254, HDGF, EPHA2, TPD52, ENSG00000257839, MIA2, GAR1-DT, DVL2, LIN7C, ENSG00000275161, HDAC2, RNGTT, PFKFB1, ETF1, ADRA1D, SLC17A9, TUT4, TSKU, LUC7L3, TMEM101, AC124276.1, RPL9P12, WWC2-AS2, C1QTNF6,
ENSG00000276089, TMEM242, AGPS-DT, NOP16, LINC00261, THOP1, AC020891.2, GAPDH, STAT5B, RHOB, ZNF417, RNU6ATAC, DDX19A-DT, HNF4G, ZFP30, AC245014.3, ENSG00000273345, AC114956.3, AC007950.2, HSD17B11, AC117394.2, RHOBTB3, EXD3, CDIPT, NARF-AS2,
ZBTB9, TPCN1, PKLR, ENSG00000064489, MIR1915HG, ZNHIT3, ARPC4, LOC124901355, AC022511.1, UPP2-IT1, NEMP1, SIX1, VMA12, FRS3, PRMT7, ZBTB42, HNRNPL, SIK2, DALRD3, PEDS1, PRSS27, METTL13, MTA2, YPEL2, C6orf62,
CLASP1, RMRP, LUCAT1, NUP42, ZNF280C, LBX2, MYNN, BUD13, SACM1L, USP9X, TUBGCP3, ENSG00000180385, ZBTB35, KLRG1, SFI1, TIMM13, GNPNAT1, EP400, ATL1, UTP14A, ERN1, LSG1, AMOTL2, MACF1, TMEM179,
DMGDH, LRRC40, H2AZ2, SP3, NEK7, TUBB3, LCK, MINK1, APOF, TERF2, SNX29, ARSF, COMT, SCG2, BIRC6, LSM14B, CCDC107, PAPSS1, PUS10, AKR7A2, AC096920.1, R3HDM2, GABARAP, PCMT1, METAP2,
ENSG00000223653, UBAP2, SERTAD2, VEGFB, EXOC5, ENSG00000227540, STN1, COG2, RAF1, DLG5, ZNF791, TRUB1, LOC105372705, PDXDC2P-NPIPB14P, CHCHD1, ZHX1, ENSG00000279491, MRPS24, ENSG00000260526, SUV39H2, ASGR1, SRD5A1, PROX1, GNPAT, ATP5MC1,
PPAN, SPHK1, HSBP1L1, RN7SKP114, ENSG00000244513, TMEM169, SMAP2, ENSG00000214439, IMPA1, MBL2, NKD1, SYP, KDM5B, ENSG00000213946, NSL1, ZNF3, PDLIM1, PRDX6, ZNF219, AC078850.2, TRIM52, PHLDA1, ARHGAP25, RPS17, PAK2,
ENSG00000278965, PBK, PTPN11, TMEM140, EPB41L5, ENSG00000232065, RPL35AP17, SLCO4A1-AS1, PDIA6, MED15, RNU6-927P, CCL27, CX3CL1, RABL2A, RBM14, TDRD7, SLC22A4, VPS13C, MIR549A, GOT2, LINC00652, ZNF487, APOB, ENSG00000244879, RNF187,
MAD1L1, DSP, FRAT2, ARHGEF40, PPP1R21, USP34-DT, DRAP1, MSI2, BACC1, DNTTIP2, ANAPC13, CPE, KMT5A, NT5E, COMMD2, SFXN5, SSR1, TENT2, SHANK2, ENSG00000283590, GPR160, SNORA21, NCKAP1, SNU13, LSM5,
ENSG00000237494, SYNCRIP, CHILL1, TESC, AGO2, TXNRD1, LTBR, UBQLN1, NBPF12, NCOA5, RPL10A, PRKDC, LOC105369167, PIPOX, AL354892.2, DHCR24, TATDN1, NIBAN2, EXOSC1, FTO, RPS29, CEP95, C2CD2, C1RL, ENSG00000270419,
SNORD59A, AKAP2, PLD6, TTC7A, SART1, MTCO3P47, RBMXL1, CRYM, FEZF1-AS1, ENSG00000280303, LINC01767, ENSG00000227482, PCBP1-AS1, COX10-DT, LOC730668, ABCA3, FNTB, B3GALT9, SLC12A1, RNF41, TK1, DAAM1, ENSG00000186301, SPAST, KLF11,
TIMMDC1, VPS54, TZMP1, CASP8, PPP5D1P, AC090518.1, PANK1, RNA5SP19, SNORA57, JMJD6, CFAP74, SEMA6A, PTMA, ATXN1L, ENSG00000258285, ARID1B, CCDC88B, ACBD4, SP5, AKAP10, ATE1, VPS13B-DT, EMC1, MAU2, DGCR8,
RNF146, LINC00240, SNORD48, RNF166, ZNF286A, HCFC1R1, TSN, CEP83, GDF15, NAT10, EMC3, BCL10, CLDND2, AL691482.3, HTT, SH3TC1, ANKRD40, FRG1BP, CREB1, MRPL48, GAB1, APPBP2, HIST1H3C, DHRS2, LINC01909,
COPE, WIPI2, ST3GAL2, ENSG00000205534, GLIS2, NME1-NME2, PPP1R13L, NUF2, RN7SL181P, WIZ, ENSG00000165121, WSB1, IPO11, ENSG00000227110, PPA2, ENTPD3-AS1, LINC01144, TMEM38A, CAB39, ENSG00000223768, TSR3, TBC1D5, DBNDD2, AMBRA1, DARS2,
RAB31, ENSG00000206828, PMEL, RPL15, LOC101928053, MBTPS2, RNASEH2C, TENT4A, PRKRA, RTF1, AC012409.1, FNBP4, NLN, LDLR, TRNAU1AP, ENSG00000249956, LOC107984851, TBC1D12, APOC3, BRCA1, MIR3180-4, DUSP16, PINX1, LAMTOR5-AS1, BFSP1,
GTF2H2C, TYMP, ENSG00000244619, RRAGC, RNVU1-6, SLCO2A1, SOCS3, MIR5093, APMAP, DMKN, BRME1, USP15, PJVK, FAM53B, PHKB, CHD9, ENSG00000270299, HOOK1, RBM25, LGR4, NEK2, CCNP, COMMD5, DNAJB2, ENSG00000176912,
PYCR2, ZNF23, ETFA, LPAR6, WDR74, ZSCAN12, RSPH3, CATSPERD, ZFP1, LRIG1, RBFOX2, GRM2, SOCS3-DT, ATAD2B, GIPC1, ELK4, ARHGEF1, ASCC2, OAF, SLC67A2, ENSG00000271040, LOX, SHC2, AC008443.4, ALDH3A2,
ARHGAP24, ENSG00000254732, ARL14EP, RFXANK, NUDT8, CDK5R1, GUSBP2, HJV, MIR3153, ARMC6, FLJ38576, HIPK1-AS1, CILK1, ENSG00000250362, DNA2, TMED8, ACTR3, TRIAP1, YIPF2, GMDS-DT, CIAPIN1, RNASEH2B, MAP4K3, BDNF-AS, SERPINA10,
RRBP1, LINC01291, TTC41P, TMEM98, AL354861.3, MTERF1, CTSA, HIPK1, CCHCR1, DEPDC7, ATP13A4, RPL27, ENSG00000224916, ENSG00000257155, CD164, ANKRD11-AS2, UBE2R2, CIB2, AL139035.1, GPT2, B3GALT6, LOC101926907, PDXDC1, INSR, FAABTP,
ORM2, PLSCR4, RREB1, LINC02547, SUGT1-DT, LINC03064, PHETA1, MGST1, CDIP1, COPS8-DT, TASOR, MIR4522, PIF1, UBE2F, TPM3, KLHL21, PDE4C, FASTKD1, TGFBI, TDRKH, RC3H1, RNVU1-27, OBSL1, PDHB, CRYGC,
SSB, STK36, NFX1, ENSG00000230952, MTSS2, PMPCB, EYS, CLK2, SLC35D1, NOXA1, OTUD6B-AS1, ENSG00000266969, MRPL35, CLP1, PRR4, ALG11, HIGD2A, BAIAP2, RTEL1, NACA, AC015802.5, GMEB2, INTS6-AS1, HDAC5, RNVU1-31,
ENSG00000236053, TUT1, ADGRB3, RN7SL521P, GPX1, IPO7, ZNF174, AL359182.1, FAM168B, MFSD1, TPMT, AL596094.1, FOXJ3, AL450468.2, ZFAND5, ATXN2, TXNDC12, ENSG00000273701, TAF1B, AMDHD2, SKIL, ACOT7, SLC16A5, TM2D1, CEP192,
STAT6, ZNF263, UEVLD, TYW3, AL137856.1, STARD4, SLC44A4, CMTM3, SERPINC1, SC5D, ZBTB40, RNPS1, ENSG00000277782, VPS28, CALU, PPP1R13B-DT, PRDM11, ARL6IP4, PRMT3, TCEA1, PPP1R8, CACNB3, Z82244.2, LINC00216, NUP98,
ENSG00000249262, ANKRD20A5P, LTV1, UCHL3, OAZ2, TRNT1, SLC66A3, FEM1C, ANKS4B, AC142472.1, CNPY4, IRF2-DT, LINC01134, PRRT3-AS1, PDF, NAMPT, FAN1, CENPM, SYNDIG1L, ENSG00000245322, BORCS8, XPNPEP3, HELB, RPP21, AC107884.2,
AP001363.2, SLC35A3, PUM2, HSPA1L, ENSG00000220412, ORM1, EPM2A, AL049597.2, GAMT, BARHL1, ARPP19, WEE2-AS1, SEPTIN8, EPAS1, MAP4K3-DT, CFAP210, CCDC121, WDFY1, MRPS16, SDCBP, MRRF, CHCHD10, SDK1, LOC124903567, EML1,
SETD2, KLHDC4, MARCHF8, ODR4, POGLUT1, UGT2B7, LGR5, WDPCP, ARFGAP1, AP000769.2, VAMP3, ZNF843, ENSG00000156273, RNU7-27P, MESD, TMEM135, CMC2, RGS14, POLR3D, ESRP2, NOLC1, HADHB, GALNT11, TMBIM4, TRIM44,
HYAL2, OSBPL6, ENSG00000229539, DYNLT2, PARAIL, ZNF133, LASP1, SDF2, CRIPTO, HAAO, CCDC183, HLF, MIRLET7I, ENSG00000255182, PPP2R5A, RFK, TLE1, ZHX1-C8orf76, SAAL1, ABCC6P2, DIP2B, DDX19B, SLC66A1, MAP1LC3B, RPA1,
AC093503.1, LZTS2, DGAT2, MAD2L1BP, DIXDC1, SP6, NCOA7, ENSG00000224277, SNHG31, SERPINA1, STX3, IL5RA, PSEN1, MGRN1, HERPUD1, ENSG00000260156, DENND3-AS1, ENSG00000266036, DHRS13, ECH1, DNAJA3, LINC02709, PJA2, NOL4L, CETN3,
INTS5, BCAT1, CFAP298-TCP10L, RPL13, MEN1, CAMK2D, RNU12, NTAQ1, UFSP2, EVA1B, RPL12, USP32, FAM161B, WWOX, ENSG00000275646, ERF, DISC1, TRMT6, ENSG00000231294, HNRNPA1, TPRKB, LRRC45, RNF103, CCDC83, RPS8,
ANKRD11, PRAG1, RNH1, ZNF184, ANKLE2, RPL34-DT, DDX49, SOS1, CRYZL2P, TCP1, PLRG1, DNAJB11, ZNF34, ARFRP1, PLEKHM3, RPL34, CCDC126, ENSG00000229947, GPRC5C, GPX2, MCM2, IRF9, USP36, GOLPH3, AL163953.1,
EIF4G2, ENSG00000248461, PHYH, DAG1, AAMDC, HHATL, LAMTOR3, LATS1, SLC39A9, OBSCN-AS1, ARSG, PRR11, MTMR12, CMTR2, CREM, ENSG00000228432, ADCK1, GNPTG, BEND3, FAM228B, NDRG2, ACADM, AL392046.1, PLEKHG4, MRPL32,
NDEL1, GGT1, FNDC4, CASC11, CDR2, CHMP7, GLO1, CTBS, AC008572.1, CDC42SE2, ZC3H3, FKTN-AS1, VCAN-AS1, GOLGA1, NANOS1, SH2D2A, SMYD4, FBXW2, KIAA1217, PRDX1, RASSF7, RPS14, ZNF606-AS1, CLK4, CCL20,
CCDC92B, MRPL21, H2BC8, ENSG00000268643, BCL7C, HNRNPAB, ANKRD1, RORA-AS1, PBX2, MTUS1, FGL1, IRF2, PROX1-AS1, DEDD2, ARL3, CERS4, VPS37D, BAZ2A, RPL37, PCGF5, SOWAHB, SEZ6, DDIT4, RPLP0, KCTD21-AS1,
PRRT1B, FEZF1, RNF111, GGCX, LINC02097, ARHGAP29, AC104695.4, ESCO1, KCNH6, UQCC1, EP300, DNPEP-AS1, ARHGEF16, PNPLA8, GAR1, GNB1L, LTA4H, ZNF337, ZBED5-AS1, ADPGK, ENSG00000264772, TXNDC11, HSD52, NDUFS2, TM9SF4,
TLE3, SLC2A10, BMP4, CRYZL2P-SEC16B, RUFY1, WDR73, ENSG00000235020, RMDN2, DAGLB, CC2D1A, ENSG00000277072, TCIRG1, EIF2S1, ENSG00000272721, TMEM266, SF3B6, ENSG00000255966, BRF2, ENSG00000214900, TMBIM6, AL161937.1, HMGA1, DFFA, RAB17-DT, MTERF3,
SVOP, AGT, ING5, SS18L1, ITGB1, E2F1, PIK3R1, GSE1, ZNF180, ZNF766, PSEN2, PDIA3, AL354892.1, CDC42SE1, TRIB1, ENSG00000259349, AC073283.2, SNX13, ETAA1, AC010336.2, WEE1, DAPK2, NORAD, TOP1, EPCIP-AS1,
RPN1, CYP3A43, RARS1, SRI, FNBP1, PRSS23, AC064801.1, DHRS7, ENSG00000272896, TMEM129, AZI2, DDB1, SPATA20, FGA, POTEF, ATP6V1D, KLHL17, FBXO30, TSGA10, AL139286.2, NPIPB2, AP001269.4, AC083843.2, MPP1, NPHP3,
TBL1XR1, WASHC2A, SOX9-AS1, LOC124903629, EZH1, PSMD9, C7orf25, ICE1, ENSG00000235214, NDUFS6, FOS, ENSG00000274322, ABCB6, NUDT1, PSMD8, ENSG00000249141, SUPT3H, LARP1, TOMM70, ADIPOR2, HIVEP1, ENSG00000280916, ATXN7L3, UGGT1, NABP1,
FLNA, ENSG00000271099, CYP7A1, ANKRD24, KCTD2, ZNF792, ADAP2, PIERCE1, INO80B-WBP1, IQGAP2, PTPRS, PRRT1, NRSN2, IKBKG, CNN3, MIR1915, AL807740.1, PCAT7, WDR90, MRPL18, ENSG00000257135, RANBP2, PRKAG1, ENSG00000179362, EBPL,
IQCB1, CTSH, BTBD3, SMARCC1, MRFAP1L2, SOAT2, OPRM1, ENSG00000259251, PIP5K1A, MRGBP, GPHRB, RBSN, ZNF121, TRIM39, ATG7, ENSG00000259235, RHBDF1, DNMT3B, IFT74, IL4R, NID1, MIR762HG, AC022146.2, GEMIN4, ZNF398,
PGM3, HDAC7, NCBP1, SLC51B, GPX4, CRYZ, SPOP, ABALON, EPM2A-DT, SLC25A10, CEP63, HSPBAP1, PPP1R3E, MIR153-1, PDIK1L, STMN3, PCGF2, ENSG00000260778, SMOX, ENSG00000259750, RCAN1, SLC39A3, OLR1, MIR5696, PPARD,
ECT2, ETV6, NOL10, TBC1D16, RPS7, ZZZ3, FAM76B, RPSAP31, ZFP64, LOC124905119, KLHL12, AC083880.1, TMCO6, ENSG00000250222, PPP6R3, TYMS, DCBLD2, CCDC13-AS1, MARCHF7, ENSG00000238150, ENTPD5, LPIN3, TMC7, SCYL3, AP001880.2,
C16orf86, BET1L, MRPL3, WDR24, CD302, ZFAND2A-DT, LIPT1, NDUFB2, TESMIN, PRELID2, DNAAF8, EPM2AIP1, RXRB, MIR548H2, GDI2, MTFR1L, TMEM150B, CNOT6L, H2BC7, MTRES1, CDCA7, SPMIP6, KPNA4, RNU1-1, ZNF101,
C3orf52, MTF2, ENSG00000272741, CPSF1, ALDOA, GATA2, TOR1A, RBCK1, RPS26, NPHP3-AS1, VEGFA, DYNC1LI1, PROC, RNF123, HAPSTR1, TBC1D14, CDK3, FNIP2, H2AZ2-DT, ZNF443, CEP170B, VGLL4, SMYD5, RPF2, CLCC1,
PAXIP1, BEST1, DDX59, MPPE1, ZCCHC7, RPL27A, RAD9A, ENSG00000279283, BKGD, ENSG00000241146, BCKDHB, SLC2A4RG, RSL24D1, PSCA, PKMYT1, IDI1, PDSS1, TPR, CCDC134, XRN1, TSACC, ZNF526, TBC1D4, GID8, TMED10,
RBPMS, ZBTB11, MAOB, STOM, ATF7-NPFF, CCS, PPIB, SLC39A6, C12orf76, AC006076.1, HYAL4, NDUFA12, B3GAT3, LSM2, WDR59, CHFR, CIZ1, ENSG00000273084, TAB3, PLEKHA8P1, DDX55, NR2F6, DLG2, TOX4, DDIAS,
PRPF19, ZFPL1, FAM169A, TMEM182, VARS2, LINC01270, EMC2, ENSG00000256825, FZD4, EEF1A1, GPS2, MCFD2, NFYC, MINDY3, INTS12, GTF3C6, IFT38, DNAJC7, SLC25A4, AC079305.1, PWWP3A, COPS9, RPL19, UQCC5, DNAAF19,
CCNL1, ENSG00000255508, PI4KA, WDR82, SAA4, CEACAM16-AS1, THOC5, PEX3, SLC25A37, DTD2, ENSG00000258529, C14orf93, ENSG00000280057, BTAF1, DENND4A, HNRNPUL2, TTYH1, TMEM123-DT, USP1, ANXA5, TBX3, RGMB, CES2, NUP133, OAZ1,
ENSG00000261553, PAICS, ROCK1P1, GLIS2-AS1, MAPK9-DT, ENSG00000278013, ZNF292, SLF1, ENSG00000256950, SSTR5, FOXN2, LRP2BP, SEC13, CCAR2, ZKSCAN3, ENSG00000225880, SLC35A1, TBC1D31, PTPN14, GRB7, ENSG00000259641, OARD1, DPY19L4, ZBTB1, EOGT,
C2orf68, NHSL1, SMARCE1, FBXW8, ATF6, OSBPL9, DCUN1D3, DENND2B, DHODH, AGK-DT, BCKDK, NBPF25P, FIBP, RPL36AL, SCAF8, NQO1, AC110769.2, AC009403.2, CYP2E1, HCG20, SMAD5, CCNI, MSH5-SAPCD1, EIF3A, DBF4,
NET1, HRH3, SCAMP1-AS1, ENSG00000196096, ENSG00000215154, TMC6, LGALS8, MED15P9, HGD, AAAS, MIR3195, WDHD1, MIR320A, ENSG00000229931, MPC2, RAB2B, AC009812.1, ZBTB49, NUP43, CLK1, PRH1-PRR4, ATP6V0B, TRIM23, BBOX1, WWP2,
TSPAN10, PEX10, ITGAE, ENSG00000213888, DPYSL2, POLR1A, EIF4A3, HCG27, TTC4, LYPLA1, SHFL, TAFA2, MRPL34, H3C12, IL40, SLC22A9, POC1A, AC108751.4, C9orf43, RNF216, ZNF670, SH3BGRL2, ENSG00000229582, VMP1, LAMTOR5,
WASF2, SNX25, YPEL5, ENSG00000169093, ATG13, TUBB, FGG, ENSG00000280364, IKZF5, H6PD, RBM28, ARMC9, RPL23AP7, NUP62, MRAS, ERLIN1, SORD2P, RTKN, RNF115, CCDC88C-DT, RMI2, LAMTOR2, NSMF, MIF4GD, ENSG00000227398,
AL034548.1, ENSG00000272617, GREB1, MRPL49, NAT9, ADM, PHYHIPL, LCAT, SCAMP3, CYBA, TM7SF3, AC010976.1, TTI2, VDAC3, CFL1, ATP5MJ, LACC1, LITATS1, TMEM126B, RNF19A, PCNA, CARNMT1, MPLKIP, AP001652.1, FOXK2,
TUBE1, C1RL-AS1, ALAD, TMEM132B, ZNF668, AC008440.3, PTRHD1, SNORA3A, ITK, TLCD3B, TMBIM1, RBM5, EIF2D, ACE2, TUBA1B, SMG8, DYNLT4, ZNF652-AS1, ZDHHC17, CYRIB, IL1RAP
